Organism: Xenopus tropicalis
Source: Gene Ontology annotations
Aspect: molecular function
Evidence codes: IBA biological aspect of ancestor; IEA electronic annotation; ISS sequence or structural similarity

Genes annotated directly (1):
- trub2: enables, IEA; ISS (part of tRNA modification; occurs in mitochondrion); IBA

Genes annotated directly: enables, IEA; IBA (7):
rpusd4, rpusd1, pus7l, dkc1, rpusd2, pus7, trub1

Genes annotated directly: enables, IEA (5):
- pus3
- pus1
- LOC100490752
- rpusd3
- pusl1

Further genes annotated to more specific terms (1):
pus10

GO term: pseudouridine synthase activity
Catalysis of the reaction: a uridine in RNA = a pseudouridine in RNA. Conversion of uridine in an RNA molecule to pseudouridine by rotation of the C1'-N-1 glycosidic bond of uridine in RNA to a C1'-C5.
Identifier: GO:0009982
Parent terms: is a intramolecular transferase activity
Child terms with annotated genes: tRNA pseudouridine synthase activity (8)
